Organism: Xenopus tropicalis
Source: Gene Ontology annotations
Aspect: biological process
Evidence codes: IEA electronic annotation

Genes annotated directly (1):
- abcg2 (ATP binding cassette subfamily G member 2 (Junior blood group)): acts upstream of or within, IEA

Further genes annotated to more specific terms (27):
slc47a2, haghl, pnkd, aldh2, esd, LOC101730999, LOC100489463, slc47a1, lancl1, adh5, sod3, adh4, selenot, hagh, akr1a1, LOC100495963, prdx1, gatd1, prdx2, LOC100489305, prdx6, slc30a1, slc67a1, slc30a10, sod1,
abcb6, ccs

GO term: detoxification
Any process that reduces or removes the toxicity of a toxic substance. These may include transport of the toxic substance away from sensitive areas and to compartments or complexes whose purpose is sequestration of the toxic substance.
Identifier: GO:0098754
Parent terms: is a biological_process; part of response to toxic substance
Child terms with annotated genes: detoxification of inorganic compound (5); cellular detoxification (18); xenobiotic detoxification by transmembrane export across the plasma membrane (6)
